spermatogenic failure 56
Danio rerio, Alliance of Genome Resources disease annotations

A spermatogenic failure characterized by male infertility due to multiple morphologic abnormalities of the flagella with severely reduced sperm motility that has material basis in homozygous or compound heterozygous mutation in the DNAH10 gene on chromosome 12q24.31.

Identifier: DOID:0112336
Synonyms: DNAH10-RELATED CONDITION; SPGF56
Parent terms: is a autosomal recessive disease; is a spermatogenic failure
Evidence codes: IEA electronic annotation

Associated genes (1):
- dnah10 (dynein axonemal heavy chain 10): implicated via orthology, IEA based on DNAH10 (Hsa), Dnah10 (Mmu)
